Gene-disease associations from all sources, text mining included, DisGeNET
Organism: Homo sapiens

Long ear: DPYD, WNT7A, EED
Long eyebrows: NRAS, PNPLA6, MAN1B1
Long eyelashes in irregular rows: HSPG2, SLC25A24
Long fibula: BGN, GPX4, DDR2, NANS
Long metacarpals: FLNA, PTCH1, MAP3K7, SCARF2
Long palm: SMS, SIN3A, IRF2BPL, SLC2A10, UBE3B
Long phalanx of finger: FLNA
Long proximal phalanx of finger: KIF22
Long second metacarpal: RUNX2
Long segment Barrett's esophagus: MIR223
Long ulna: BGN
Long upper lip: TRPS1, TBL1XR1, B3GALT6, DIS3L2, ARX
Long, smooth philtrum: NIPBL
Long-chain dicarboxylic aciduria: CPT2
Long-segment aganglionic megacolon: SOX10
Longitudinal deficiency of radius: SHH, LMBR1
Longitudinal vaginal septum: HOXA13
Loose Anagen Hair Syndrome: KRT75
Loose anagen hair: SHOC2
Loss of Purkinje cells in the cerebellar vermis: ATXN1, CACNA1G, NOP56, SACS, TSEN54
Loss of ability to walk in early childhood: COL6A1, TK2, SUCLA2, GLRX5
Loss of ability to walk in first decade: MYOT, SLC9A6
Loss of cervical lordosis: ROM1
Loss of eyelashes: COL7A1, MMP1, UROS, RNU4ATAC
Loss of facial expression: HLA-DQB1, PRNP
Loss of gluteal subcutaneous adipose tissue: LIPE, PLIN1, PPARG, CIDEC
Loss of hypoglycemic warning: ADRB2, FBN1, GCK, POMC
Loss of memory ability: APOE
Loss of proprioception: PIEZO2
Loss of skin elasticity: MME
Loss of subcutaneous adipose tissue from upper limbs: LMNB2
Loss of truncal subcutaneous adipose tissue: LMNA, ZMPSTE24, LMNB2
Louping Ill: ERVK-6, ERVK-32
Low 1-minute APGAR score: MCTP2
Low APGAR score: PNPO, TBCK
Low Back Pain, Mechanical: PLAT, SPARC, ACAN
Low Back Pain, Posterior Compartment: PLAT, SPARC
Low Back Pain, Postural: PLAT, SPARC
Low CSF 5-methyltetrahydrofolate: KCNB1
Low Cardiac Output: NFE2L2
